Organism: Caenorhabditis elegans
Source: Alliance of Genome Resources disease annotations
Evidence codes: IEA electronic annotation

Associated genes (1):
- let-60 (Ras protein let-60): implicated via orthology, IEA based on KRAS (Hsa)

Disease: oculoectodermal syndrome
An ectodermal dysplasia characterized by epibulbar dermoids and aplasia cutis congenita that has material basis in somatic mosaic mutation in the KRAS gene on chromosome 12p12.1.
Identifier: DOID:0111705
Synonyms: aplasia cutis congenita-epibulbar dermoids syndrome; Aplasia Cutis Congenita with Epibulbar Dermoids; oculoectodermal syndrome, somatic; OES; Toriello-Lacassie-Droste syndrome
Parent terms: is a ectodermal dysplasia; is a dermoid cyst
